Organism: Homo sapiens
Source: Harmonizome dataset DisGeNET Gene-Phenotype Associations
Set type: phenotype
Association: gene-phenotype associations curated from genetic association studies
Measurement: genetic association by data aggregation from genome-wide association and other genetic association studies

Genes (31):
ARID1A ARID1B ARID2 BHLHA9 CDC45 CDC6 CDT1 CHRNG DPF2 ESCO2 FKBP10 FLNB GDF5 GMNN KAT6B LMBR1 LMX1B ORC1 ORC4 ORC6 RBM8A RECQL4 SHOX SMARCA4 SMARCB1
SMARCC2 SMARCE1 SOX11 SOX4 TBX4 WNT7A

Set: Patellar Aplasia
Absence of the patella. (Human Phenotype Ontology, HP_0006443)
Link: https://www.disgenet.org/browser/0/1/0/C1868577
